Organism: Homo sapiens
Source: Enrichr library PFOCR Pathways 2023
Set type: genes read from a pathway figure of a published paper
Resource: https://pfocr.wikipathways.org/

Genes (11):
C2 C3 C5 C6 CD46 CD59 CD59B CR1 FH FLNB TCN1

Set: PMC4510836 F1
Study: PMC4510836
